Gene set: 253J
Species: Homo sapiens
Database: Enrichr library DepMap WG CRISPR Screens Broad CellLines 2019
Set type: genes whose CRISPR knockout reduces the fitness of a cancer cell line
Resource: https://depmap.org/

Genes (432):
ABHD17A, ABT1, ACD, ACOT12, ADAR, ADAT3, ADCK2, ADNP, ADSS2, AHCYL1, AKIRIN1, ALDH18A1, ALG5, ALG8, ALKBH1, AMD1, ANKRD17, ARF6, ARHGEF12, ARHGEF5, ARHGEF7, ARL10, ARMC5, ARPC2, ARSI,
ASB7, ASH2L, ASNS, ASS1, ATMIN, ATRN, ATXN7L3, B4GALT3, BOD1L1, BOLA2, BRAT1, BRD8, BRIP1, BTF3, C16orf86, C19orf25, C3orf38, C8orf33, CAD, CAMLG, CAND1, CASC3, CBLN1, CCDC106, CCDC137,
CCDC43, CCND2, CCNF, CCNT1, CCS, CDH2, CDH5, CDK13, CEBPB, CENPF, CENPP, CENPU, CEP55, CEP68, CHTF18, CIAO2A, CIP2A, CIRSR, CKAP2, CLDN6, CMTR2, COIL, COL9A3, COMMD2, COMMD3,
COMMD8, COP1, COPS9, CPAP, CRAMP1, CSPG4, CTBP2, CTU1, CYB5R4, CYP26A1, DAXX, DCAF4, DCPS, DDN, DET1, DHFR2, DHX38, DIDO1, DLD, DLG5, DLGAP5, DLST, DLX3, DNAJC19, DOLPP1,
DPF2, DPH1, DPH2, DPM1, DPM3, DPPA3, DPPA5, DPY30, DSCC1, DYNC1LI2, EAPP, EFR3A, EGLN1, EIF2AK4, EIF3J, ELP4, EMC6, EPC1, EPSTI1, FAAP24, FAHD2A, FAM219A, FANCF, FANCM, FBN3,
FBXO28, FCGR1BP, FNDC10, FOXC2, FOXL2, FOXM1, FPGS, FRG2C, GAB1, GABPB1, GANAB, GATAD2A, GEMIN2, GET4, GFPT1, GGNBP2, GLRX3, GLS, GNL1, GOLGA6L10, GPHRA, GPR137, GPR61, GTF2H5, GTF3C3,
H1-4, H2AC7, H2BC10, H2BC15, H2BC18, H2BC3, H2BC9, H3-3B, H3-5, H3C1, H4C12, H4C4, HCFC1R1, HEATR3, HEATR6, HERC2, HES6, HNF1B, HNRNPA0, HNRNPA2B1, HROB, HSPA1A, ICMT, IER3IP1, ILK,
INTS12, IPO5, ITGAV, ITGB3, IWS1, KCNK4, KDM1A, KDSR, KHDRBS1, KIDINS220, KIF18B, KIF22, KIF2C, KLF1, KLHDC8A, KMT2D, KNTC1, KPNA2, KRT17, KRTAP4-7, KRTAP5-9, LAMTOR1, LARP1, LCMT1, LCN10,
LGALS9B, LIAS, LIG4, LIMD2, LIMS1, LIPT1, LLPH, LPAR1, LRRC1, LRRC47, MAEA, MAPKAP1, MARCHF9, MARK2, MBTD1, MDC1, MDM2, MDM4, MED23, MED24, MEMO1, MGAT1, MIB1, MICALL1, MICOS13,
MINDY1, MINDY2, MLX, MMACHC, MPHOSPH6, MT2A, MTRNR2L1, MTRR, MXRA7, NAGLU, NAT8, NCOA4, NEMF, NFE2L2, NFIB, NIPBL, NUDT16L1, NUFIP1, OGDH, OGFOD1, OLIG3, OR10A4, OR2A1, OR3A3, OR51I2,
OSBP, OST4, OVOL2, PAGR1, PAICS, PAK2, PALB2, PAN2, PANK3, PARD3, PARD6B, PARN, PARVB, PAX8, PAXIP1, PDCD6IP, PDCL, PDK2, PDS5A, PDS5B, PFDN4, PGBDF, PGCKA1, PGM5, PIAS4,
PIGH, PIGS, PIGX, PIK3CA, PINX1, PKN2, PLEK, PLEKHN1, POLE3, POLR1G, POM121C, PPIAL4D, PPM1D, PPM1G, PPME1, PPP2R2A, PPP2R5C, PPP6R3, PRKAR1A, PRKCI, PRODH, PRP4K, PRPF39, PSAT1, PSME2,
PSME3, PSPH, PTAR1, PXN, RAB10, RAB11A, RAB35, RAB42, RAB7A, RABL2A, RAC3, RAD51B, RANBP1, RARRES2, RASA4, RBM4, RBSN, RFFL, RHOA, RIC8A, RNF181, RPIA, RPL26L1, RPP25L, RPS10,
RRAGA, RRAGC, RSAD1, S100A11, SAMD4B, SAP130, SCRN2, SEPHS1, SERF2, SET, SGCE, SGO2, SGPP1, SH3PXD2A, SLBP, SLC1A5, SLC31A1, SLC33A1, SLC38A2, SLC39A10, SLC6A6, SLX9, SMARCA4, SNAP29, SP1,
SPTLC2, SPTSSA, SRC, SSB, STRA13, STT3B, STX12, SUDS3, SYT2, TAF12, TAF13, TAF3, TAF4, TDP2, TEAD1, TFAP4, TGFBRAP1, TIGD1, TIMM8B, TIPARP, TIPRL, TLCD1, TM9SF2, TMED10, TMEM167A,
TMEM97, TMT1A, TNS3, TP53TG3C, TPBGL, TPTE, TRIM49C, TRIP12, TRMT61B, TRNAU1AP, TRNP1, TSC22D2, TTC14, TUBA4A, TUBB4B, TUBD1, TWF1, TYMS, UBALD1, UBE2C, UBE2O, UBE2S, UBIAD1, UCHL3, UCHL5,
UGCG, UPK3BL1, USH1G, USP32, UXS1, VAC14, VCPIP1, VPS16, VPS26A, VPS45, VPS8, WASHC3, WASHC4, WASHC5, WDR83OS, WDR89, WHAMM, WRAP53, WWTR1, XPOT, XPR1, XYLT2, YIPF5, ZC3H3, ZFAND5,
ZFP36L2, ZFP57, ZFR, ZNF174, ZNF335, ZNF593, ZNF699
